# nuclear-transcribed mRNA catabolic process, nonsense-mediated decay

Organism: Nakaseomyces glabratus CBS 138
Source: Gene Ontology annotations
Aspect: biological process
Evidence codes: IEA electronic annotation

The nonsense-mediated decay pathway for nuclear-transcribed mRNAs degrades mRNAs in which an amino-acid codon has changed to a nonsense codon; this prevents the translation of such mRNAs into truncated, and potentially harmful, proteins.

Genes annotated directly (3):
- CAGL0D04312g: acts upstream of or within, IEA
- CAGL0K01309g: acts upstream of or within, IEA
- CAGL0L04004g: acts upstream of or within, IEA

Identifier: GO:0000184
Synonyms: mRNA breakdown, nonsense-mediated decay; mRNA catabolic process, nonsense-mediated; mRNA catabolism, nonsense-mediated; mRNA degradation, nonsense-mediated decay; nonsense-mediated mRNA decay; nuclear mRNA catabolic process, nonsense-mediated decay
Parent terms: is a nuclear-transcribed mRNA catabolic process
